Curated Gene Ontology annotations of one organism (part 2 of 3)
Evidence codes: EXP inferred from experiment; IDA direct assay; IMP mutant phenotype; IPI physical interaction; ISS sequence or structural similarity; NAS non-traceable author statement; TAS traceable author statement

dense body (cellular component, GO:0097433)
- LOC100542800: located in, ISS
- Q58J72: located in, ISS

early endosome (cellular component, GO:0005769)
- ADRB1: located in, ISS

endoplasmic reticulum (cellular component, GO:0005783)
- CD74: located in, ISS
- CDS1: located in, ISS

endoplasmic reticulum membrane (cellular component, GO:0005789)
- POPDC1: located in, ISS
- CDS1: located in, ISS

extracellular matrix (cellular component, GO:0031012)
- TGFB3: located in, ISS
- TGFB2: located in, ISS

extracellular region (cellular component, GO:0005576)
- LECT2: located in, ISS
- IGFBP2 (Thyroglobulin type-1 domain-containing protein): located in, IDA PMID:8921582
- WNT7B (Protein Wnt-7b): located in, ISS
- LOC104909525 (Ribosome receptor lysine/proline rich domain-containing protein): located in, ISS
- PRL: located in, IDA PMID:12914535; located in, IDA PMID:12535623; located in, IDA PMID:17045993
- WNT3A (Protein Wnt-3a): located in, ISS
- HGFAC: located in, IDA (part of seminal fluid) PMID:25930730
- PPY (Pancreatic polypeptide): located in, ISS
- A0MBZ6: located in, IMP PMID:23977086
- LOC100543573: located in, ISS
- WNT7A (Protein Wnt-7a): located in, ISS
- GUSB: located in, ISS
- GPC1: located in, TAS PMID:24036479
- MSTN (Growth/differentiation factor 8): located in, ISS
- CGA: located in, ISS
- IFNG (Interferon gamma): located in, ISS
- WNT5A (Protein Wnt-5a): located in, ISS
- TPL: located in, IMP PMID:23977086
- SPOCK1: located in, ISS
- A3DTN5 (Interleukin-1): located in, IDA PMID:3099306
- CKB: located in, ISS
- turkinh1: located in, IDA (part of seminal fluid) PMID:25930730; located in, IDA (part of seminal fluid) PMID:25253733
- Q800Y7: located in, IDA (part of seminal fluid) PMID:25930730
- Q98SP9: located in, ISS
- LHB (Lutropin subunit beta): located in, IDA PMID:1564423; located in, IDA PMID:7772235
- Q6QA54: located in, TAS PMID:24036479
- TGFB2: located in, ISS
- ACR: located in, IDA (part of seminal fluid) PMID:25930730
- VIP: located in, TAS PMID:12535623; located in, TAS PMID:17045993
- LOC100543636: located in, IDA (part of seminal fluid) PMID:25253733

filopodium (cellular component, GO:0030175)
- ACTA2: located in, ISS (part of mesenchymal stem cell)
- LOC100303693: located in, ISS (part of mesenchymal stem cell)

focal adhesion (cellular component, GO:0005925)
- LOC100542800: located in, ISS
- CSRP1: located in, ISS
- Q58J72: located in, ISS
- PDLIM3: located in, ISS
- PXN: located in, ISS
- ZYX: located in, ISS

follicle-stimulating hormone complex (cellular component, GO:0016914)
- CGA: part of, ISS

inhibin A complex (cellular component, GO:0043512)
- Q98SP9: part of, ISS

lamellar body (cellular component, GO:0042599)
- G1N5E0: located in, ISS (part of pineal body)

lamellipodium (cellular component, GO:0030027)
- PDLIM3: located in, ISS
- ACTA2: located in, ISS (part of mesenchymal stem cell)
- LOC100303693: located in, ISS (part of mesenchymal stem cell)

membrane (cellular component, GO:0016020)
- TGFBR2: located in, ISS
- SDC4: located in, IDA (part of skeletal muscle satellite cell) PMID:22203420
- LOC100543835: located in, ISS
- Q5I5K4: located in, IDA (part of skeletal muscle satellite cell) PMID:22203420
- POPDC1: located in, ISS
- G1N5E0: located in, ISS; located in, ISS (part of pinealocyte); located in, ISS (part of pinealocyte; part of pineal body)
- LOC100303707: located in, ISS
- ADRB1: located in, IDA (part of left cardiac atrium; part of right cardiac atrium; part of heart left ventricle; part of heart right ventricle) PMID:25862393
- TGFBR1: located in, ISS
- LAMP1 (Lysosome-associated membrane glycoprotein 1): located in, ISS (part of gizzard smooth muscle)
- RPE65: located in, ISS
- OPN4: located in, ISS

microtubule cytoskeleton (cellular component, GO:0015630)
- GAPDH: located in, ISS

midbody (cellular component, GO:0030496)
- FLCN: colocalizes with, ISS

mitochondrial inner membrane (cellular component, GO:0005743)
- MT-CYB (Cytochrome b): located in, ISS

mitochondrial outer membrane (cellular component, GO:0005741)
- VDAC2: located in, ISS

neuromuscular junction (cellular component, GO:0031594)
- SPOCK1: located in, ISS

neuron projection (cellular component, GO:0043005)
- LOC100303707: located in, ISS

neuronal cell body (cellular component, GO:0043025)
- RACK1: located in, ISS

node of Ranvier (cellular component, GO:0033268)
- SPOCK1: located in, ISS

nucleus (cellular component, GO:0005634)
- AHR: located in, ISS
- TP63 (Tumor protein 63 (p63)): located in, ISS (part of uterine tube magnum; part of uterine tube infundibulum; part of epithelial cell)
- FLCN: located in, ISS
- AR (Androgen receptor): located in, IDA (part of pituitary gland; part of luteinizing hormone secreting cell; part of adrenal gland; part of cortical cell of adrenal gland) PMID:25776460; located in, IDA (part of Sertoli cell; part of Leydig cell; part of endothelial cell of vascular tree; part of peritubular myoid cell; part of germ cell) PMID:25072891
- ESR1: located in, ISS (part of left ovary; part of germinal epithelium of ovary; part of primordial ovarian follicle; part of granulosa cell layer; part of right ovary)
- SKIL: located in, ISS
- HSP90AA1: located in, ISS
- LOC100551071: located in, ISS
- POU1F1: located in, ISS
- LOC100542772: located in, ISS
- ACTR6 (Actin-related protein 6): located in, ISS
- LOC100551128: located in, ISS (part of pineal body; part of pinealocyte)
- GAPDH: located in, ISS
- NRF1: located in, ISS
- SKI: located in, ISS
- PROX1 (Prospero domain-containing protein): located in, ISS

perikaryon (cellular component, GO:0043204)
- OPN5: located in, ISS
- AVPR1B: located in, ISS (part of adenohypophysis)
- LOC100547373: located in, ISS
- CHRNB2: located in, ISS (part of midbrain; part of diencephalic nucleus; part of neuropil)
- GNRH1: located in, ISS (part of preoptic area; part of septum of telencephalon; part of preoptic periventricular nucleus; part of paraventricular nucleus of hypothalamus; part of medial septal nucleus)
- Q6GVR1: located in, ISS (part of preoptic area; part of septum of telencephalon; part of preoptic periventricular nucleus; part of paraventricular nucleus of hypothalamus; part of medial septal nucleus)
- CHRNA7: located in, ISS (part of midbrain; part of diencephalic nucleus; part of neuropil)

perinuclear region of cytoplasm (cellular component, GO:0048471)
- G1NMB4: located in, ISS (part of proventriculus; part of mesentery of jejunum; part of ileal epithelium; part of caecum epithelium; part of nerve fiber)
- LOC104909525: located in, ISS (part of cardiocyte)
- POPDC1: located in, ISS
- EIF4E: located in, ISS
- LOC100542772: located in, ISS

photoreceptor outer segment (cellular component, GO:0001750)
- OPN5: located in, ISS
- RHO: located in, ISS (part of retina)

plasma membrane (cellular component, GO:0005886)
- MCAM: located in, ISS (part of gizzard); located in, ISS (part of epithelial cell of esophagus; part of epithelium of trachea; part of basal cell)
- LOC100542800: located in, IDA (part of skeletal muscle satellite cell) PMID:22272563
- FLCN: located in, ISS
- Q58J72: located in, IDA (part of skeletal muscle satellite cell) PMID:22660841; located in, IDA (part of skeletal muscle satellite cell) PMID:22272563
- AVPR1B: located in, ISS (part of adenohypophysis)
- SDC4: located in, IDA (part of skeletal muscle satellite cell) PMID:21939780
- C7EYJ3 (Vinculin): located in, IDA (part of skeletal muscle satellite cell) PMID:22660841; located in, IDA (part of skeletal muscle satellite cell) PMID:22272563
- PXN: located in, IDA (part of skeletal muscle satellite cell) PMID:22660841
- PRKCA: located in, IDA (part of skeletal muscle satellite cell) PMID:21939780; located in, IDA (part of skeletal muscle satellite cell) PMID:22272563; located in, IMP (part of skeletal muscle satellite cell) PMID:23212449
- CD4 (Ig-like domain-containing protein): located in, ISS PMID:19013189
- LOC104910899 (Uncharacterized protein): located in, ISS PMID:19013189
- LOC100543835: located in, ISS
- CD28 (Immunoglobulin domain-containing protein): located in, ISS PMID:19013189
- Q5I5K4: located in, IDA (part of skeletal muscle satellite cell) PMID:21939780
- P2RY1: located in, EXP PMID:8058061; located in, ISS
- CD8 alpha (T-cell surface glycoprotein CD8 alpha chain): located in, ISS PMID:19013189
- AGTR1: located in, ISS
- POPDC1: located in, ISS
- PRLR (Prolactin receptor): located in, ISS PMID:8902221
- GNA11: located in, ISS; located in, IDA PMID:8687401
- LOC100548266: located in, ISS
- I6WHS8 (Ig-like domain-containing protein): located in, ISS PMID:19013189
- VCL (Vinculin): located in, IDA (part of skeletal muscle satellite cell) PMID:22660841; located in, IDA (part of skeletal muscle satellite cell) PMID:22272563
- I6WKG4 (Ig-like domain-containing protein): located in, ISS PMID:19013189
- LOC100542772: located in, ISS
- ADRB1: located in, IDA PMID:24663151; located in, ISS
- KRAS: located in, ISS
- I6VEK0 (Ig-like domain-containing protein): located in, ISS PMID:19013189
- DRD2: located in, ISS
- MTMR1: located in, ISS

postsynaptic density (cellular component, GO:0014069)
- LOC100542772: located in, ISS

postsynaptic membrane (cellular component, GO:0045211)
- DRD2: is active in, ISS

sarcomere (cellular component, GO:0030017)
- TXLNB: located in, ISS

sarcoplasm (cellular component, GO:0016528)
- MB: located in, ISS
- SPOCK1: located in, ISS

secretory granule (cellular component, GO:0030141)
- LOC104909525: located in, ISS (part of cardiocyte)

serine protease inhibitor complex (cellular component, GO:0097180)
- HGFAC: part of, IDA PMID:25930730
- turkinh1: part of, IDA PMID:25930730
- Q800Y7: part of, IDA PMID:25930730
- ACR: part of, IDA (part of seminal fluid) PMID:25930730

slit diaphragm (cellular component, GO:0036057)
- LOC100542772: located in, ISS

sperm cytoplasmic droplet (cellular component, GO:0097598)
- turkinh1: located in, IDA (part of spermatid; part of sperm flagellum) PMID:25930730
- LOC100543636: located in, IDA (part of testis; part of sperm) PMID:25253733

stress fiber (cellular component, GO:0001725)
- CSRP1: located in, ISS
- PDLIM3: located in, ISS
- PXN: located in, ISS
- ZYX: located in, ISS

synapse (cellular component, GO:0045202)
- LOC100542772: located in, ISS

trans-Golgi network (cellular component, GO:0005802)
- ARL1: located in, ISS

transcription regulator complex (cellular component, GO:0005667)
- ARNT: part of, ISS
- AHRR: part of, ISS
- SKIL: part of, ISS
- SKI: part of, ISS

CD4-positive, alpha-beta T cell activation (biological process, GO:0035710)
- IL-18 (Interleukin-18): involved in, ISS
- IL18 (Interleukin-18): involved in, ISS

CDP-diacylglycerol biosynthetic process (biological process, GO:0016024)
- CDS1: involved in, ISS

DNA geometric change (biological process, GO:0032392)
- HMGB1: involved in, ISS
- HMGB2: involved in, ISS
- HMGB3: involved in, ISS

G protein-coupled receptor signaling pathway (biological process, GO:0007186)
- CGA: involved in, ISS

Golgi organization (biological process, GO:0007030)
- ARL1: involved in, ISS

SMAD protein signal transduction (biological process, GO:0060395)
- LOC100542772: involved in, ISS

absorption of UV light (biological process, GO:0016039)
- OPN5: involved in, ISS

absorption of visible light (biological process, GO:0016038)
- OPN5: involved in, ISS
- LOC100545607 (Rhodopsin): involved in, ISS
- G1N5E0: involved in, ISS (has participant 11-cis-retinal)
- LOC100303707: involved in, ISS
- OPN4: involved in, ISS

acrosome reaction (biological process, GO:0007340)
- ACR: involved in, ISS

activation of GTPase activity (biological process, GO:0090630)
- SDC4: involved in, IMP (occurs in skeletal muscle satellite cell) PMID:23212449
- Q5I5K4: involved in, IMP (occurs in skeletal muscle satellite cell) PMID:23212449

activin receptor signaling pathway (biological process, GO:0032924)
- TGFBR1: involved in, ISS
- Q98SP9: involved in, ISS

acute-phase response (biological process, GO:0006953)
- A3DTN5: involved in, IDA PMID:3099306

adenylate cyclase-activating G protein-coupled receptor signaling pathway (biological process, GO:0007189)
- VIP: involved in, ISS; involved in, ISS (occurs in cerebral cortex)

adenylate cyclase-activating adrenergic receptor signaling pathway (biological process, GO:0071880)
- ADRB1: involved in, ISS

aflatoxin catabolic process (biological process, GO:0046223)
- CYP3A37: involved in, IDA PMID:20707407

aflatoxin metabolic process (biological process, GO:0046222)
- GSTA1.3: involved in, IDA PMID:23613737
- GSTA1.2: involved in, IDA PMID:23613737
- GSTA4: involved in, IDA PMID:23613737
- GSTA2: involved in, IDA PMID:23613737
- GSTA3: involved in, IDA PMID:23613737
- GSTA1.1: involved in, IDA PMID:23613737

angiogenesis (biological process, GO:0001525)
- cxcli2 (C-X-C motif chemokine): involved in, ISS (occurs in chorioallantoic membrane)

calcineurin-mediated signaling (biological process, GO:0097720)
- PPP3CB: involved in, ISS

calcium-mediated signaling (biological process, GO:0019722)
- LOC100548266: involved in, ISS

canonical Wnt signaling pathway (biological process, GO:0060070)
- WNT3A: involved in, ISS

cardiac epithelial to mesenchymal transition (biological process, GO:0060317)
- TGFBR2: involved in, ISS
- LOC100543835: involved in, ISS
- TGFBR1: involved in, ISS
- TGFB2: involved in, ISS

cardiac muscle cell proliferation (biological process, GO:0060038)
- TGFB2: involved in, ISS

cardioblast differentiation (biological process, GO:0010002)
- TGFB2: involved in, ISS

cell activation (biological process, GO:0001775)
- TGFBR2: involved in, ISS

cell aggregation (biological process, GO:0098743)
- MCAM: involved in, ISS

cell migration (biological process, GO:0016477)
- LOC100543835: involved in, ISS
- TGFB2: involved in, ISS

cell morphogenesis (biological process, GO:0000902)
- TGFB2: involved in, ISS

cell wall macromolecule catabolic process (biological process, GO:0016998)
- LYZ: involved in, IDA PMID:5440837

cell-cell adhesion (biological process, GO:0098609)
- MCAM: involved in, ISS (part of epithelium of trachea)

cell-cell junction assembly (biological process, GO:0007043)
- FLCN: involved in, ISS

cell-cell junction organization (biological process, GO:0045216)
- TGFB3: involved in, ISS
- TGFB2: involved in, ISS

cellular response to UV-B (biological process, GO:0071493)
- CRIP1: involved in, ISS

cellular response to antibiotic (biological process, GO:0071236)
- CRIP1: involved in, ISS

cellular response to caffeine (biological process, GO:0071313)
- LOC104909416: involved in, IDA PMID:25180257

cellular response to chloramphenicol (biological process, GO:0072747)
- LOC104909416: involved in, IDA PMID:25180257

cellular response to diphenidol (biological process, GO:1904561)
- LOC104909416: involved in, IDA PMID:25180257

cellular response to light stimulus (biological process, GO:0071482)
- LOC100547373: involved in, ISS
- LOC100303707: involved in, ISS
- OPN4: involved in, ISS

cellular response to purine-containing compound (biological process, GO:0071415)
- P2RY1: involved in, ISS

cellular response to staurosporine (biological process, GO:0072734)
- PRKCA: involved in, IDA PMID:8536940

cellular response to xenobiotic stimulus (biological process, GO:0071466)
- LOC104909416: involved in, IDA PMID:25180257

central nervous system neuron differentiation (biological process, GO:0021953)
- SPOCK1: involved in, ISS

chemokine production (biological process, GO:0032602)
- A3DTN5: involved in, IMP PMID:17275099

chondrocyte development (biological process, GO:0002063)
- BMPR1B (receptor protein serine/threonine kinase): involved in, ISS

collagen fibril organization (biological process, GO:0030199)
- TGFB2: involved in, ISS

cortisol secretion (biological process, GO:0043400)
- A3DTN5: involved in, ISS

courtship behavior (biological process, GO:0007619)
- TH: involved in, ISS

defense response to Gram-negative bacterium (biological process, GO:0050829)
- LEAP2 (Liver-expressed antimicrobial peptide 2): involved in, ISS

defense response to Gram-positive bacterium (biological process, GO:0050830)
- LOC100543636: involved in, IDA PMID:25253733

detection of hypoxia (biological process, GO:0070483)
- TGFB3: involved in, ISS

detoxification (biological process, GO:0098754)
- GSTA1.3: involved in, IDA PMID:23613737
- GSTA1.2: involved in, IDA PMID:23613737
- GSTA4: involved in, IDA PMID:23613737
- GSTA2: involved in, IDA PMID:23613737
- GSTA3: involved in, IDA PMID:23613737
- GSTA1.1: involved in, IDA PMID:23613737

embryonic digestive tract development (biological process, GO:0048566)
- LOC100543835: involved in, ISS
- TGFB2: involved in, ISS

embryonic organ development (biological process, GO:0048568)
- LOC100543835: involved in, ISS

endochondral bone morphogenesis (biological process, GO:0060350)
- BMPR1B: involved in, ISS
- BMPR2 (Bone morphogenetic protein receptor type-2): involved in, ISS

endothelial cell activation (biological process, GO:0042118)
- LOC100543835: involved in, ISS
- TGFBR1: involved in, ISS

energy homeostasis (biological process, GO:0097009)
- FLCN: involved in, ISS

energy reserve metabolic process (biological process, GO:0006112)
- LEPR (Leptin receptor): involved in, ISS
- Ob-R (Leptin receptor): involved in, ISS

entrainment of circadian clock by photoperiod (biological process, GO:0043153)
- opn4: involved in, TAS PMID:23453962

epithelial cell differentiation (biological process, GO:0030855)
- TGFB2: acts upstream of, ISS

epithelial to mesenchymal transition (biological process, GO:0001837)
- LOC100543835: involved in, ISS
- TGFB2: involved in, ISS

epithelial to mesenchymal transition involved in coronary vasculature morphogenesis (biological process, GO:0003201)
- POPDC1: involved in, ISS (occurs in proepicardium)

epithelial to mesenchymal transition involved in endocardial cushion formation (biological process, GO:0003198)
- LOC104909525: involved in, ISS

epithelium migration (biological process, GO:0090132)
- POPDC1: involved in, ISS (occurs in proepicardium)

epithelium regeneration (biological process, GO:1990399)
- MCAM: involved in, ISS (part of epithelium of trachea)

epoxide metabolic process (biological process, GO:0097176)
- CYP3A37: involved in, IDA PMID:20707407

estradiol secretion (biological process, GO:0035938)
- FSHB (Follitropin subunit beta): involved in, IMP (occurs in Sertoli cell) PMID:8930616
- LHB: involved in, IMP (occurs in Sertoli cell) PMID:8930616

estrogen biosynthetic process (biological process, GO:0006703)
- PRL: involved in, TAS PMID:8902221

extrinsic apoptotic signaling pathway (biological process, GO:0097191)
- TGFB2: involved in, ISS

eye development (biological process, GO:0001654)
- TGFBR2: involved in, ISS
- LOC100543835: involved in, ISS
- TGFB2: involved in, ISS

face morphogenesis (biological process, GO:0060325)
- TGFB3: involved in, ISS

fatty acid elongation (biological process, GO:0030497)
- ELOVL2: involved in, IMP PMID:24919687
- Elovl5: involved in, IMP PMID:24919687
- Elovl2: involved in, IMP PMID:24919687

gene expression (biological process, GO:0010467)
- PRKCA: involved in, TAS PMID:9845667

glial cell migration (biological process, GO:0008347)
- TGFB2: involved in, ISS

grooming behavior (biological process, GO:0007625)
- TH: involved in, ISS

growth factor dependent regulation of skeletal muscle satellite cell proliferation (biological process, GO:0014843)
- FGF2: involved in, ISS

heart development (biological process, GO:0007507)
- TGFBR2: involved in, ISS
- LOC100543835: involved in, ISS
- TGFBR1: involved in, ISS
- TGFB2: involved in, ISS

heart morphogenesis (biological process, GO:0003007)
- LOC100543835: involved in, ISS
- TGFB2: involved in, ISS

heat generation (biological process, GO:0031649)
- PRKAA2 (5'-AMP-activated protein kinase catalytic subunit alpha-2): involved in, ISS
- PRKAA1 (5'-AMP-activated protein kinase catalytic subunit alpha-1): involved in, ISS

hematopoietic progenitor cell differentiation (biological process, GO:0002244)
- Q98SP9: involved in, ISS

hemoglobin biosynthetic process (biological process, GO:0042541)
- Q98SP9: involved in, ISS

hemopoiesis (biological process, GO:0030097)
- FLCN: involved in, ISS

homophilic cell-cell adhesion (biological process, GO:0007156)
- MCAM: involved in, ISS

hyaloid vascular plexus regression (biological process, GO:1990384)
- DRD2: involved in, ISS

hyaluronan biosynthetic process (biological process, GO:0030213)
- HAS2: involved in, ISS

intracellular signal transduction (biological process, GO:0035556)
- FLCN: involved in, ISS
- TGFBR1: involved in, ISS

intrinsic apoptotic signaling pathway in response to DNA damage (biological process, GO:0008630)
- CRIP1: involved in, ISS

kidney development (biological process, GO:0001822)
- LOC100543835: involved in, ISS

light absorption (biological process, GO:0016037)
- LOC100545607: involved in, ISS
- RHO: involved in, ISS

liver development (biological process, GO:0001889)
- LOC100543835: involved in, ISS

lung development (biological process, GO:0030324)
- TGFBR2: involved in, ISS
- LOC100543835: involved in, ISS

luteinizing hormone secretion (biological process, GO:0032275)
- opn4: involved in, TAS PMID:23453962

lymphocyte chemotaxis (biological process, GO:0048247)
- cxcli2: involved in, ISS (occurs in chorioallantoic membrane)

mRNA stabilization (biological process, GO:0048255)
- VIP: involved in, ISS; involved in, IDA PMID:12914535; involved in, IDA PMID:9845667

macrophage activation (biological process, GO:0042116)
- IFNG: involved in, ISS

macrophage chemotaxis (biological process, GO:0048246)
- cxcli2: involved in, ISS (occurs in chorioallantoic membrane)

maintenance of blood vessel diameter homeostasis by renin-angiotensin (biological process, GO:0002034)
- AGTR1: involved in, ISS

male gonad development (biological process, GO:0008584)
- Q98SP9: involved in, ISS

mesenchymal cell differentiation (biological process, GO:0048762)
- TGFBR2: involved in, ISS
- LOC100543835: involved in, ISS
- TGFBR1: involved in, ISS

mesenchyme migration (biological process, GO:0090131)
- ACTA2: involved in, ISS
- LOC100303693: involved in, ISS

microtubule cytoskeleton organization (biological process, GO:0000226)
- GAPDH: involved in, ISS

monoatomic anion transport (biological process, GO:0006820)
- VDAC2: involved in, ISS

monocyte chemotaxis (biological process, GO:0002548)
- cxcli2: involved in, ISS (occurs in chorioallantoic membrane)

muscle cell proliferation (biological process, GO:0033002)
- MSTN: involved in, ISS

mycotoxin metabolic process (biological process, GO:0043385)
- CYP3A37: involved in, ISS (has input T-2 Toxin)

myoblast migration involved in skeletal muscle regeneration (biological process, GO:0014839)
- MSTN: involved in, ISS

myofibroblast differentiation (biological process, GO:0036446)
- cxcli2: involved in, ISS

myosin filament assembly (biological process, GO:0031034)
- A7UMX5: involved in, IDA (occurs in gizzard smooth muscle) PMID:24083890

negative regulation of DNA-templated transcription (biological process, GO:0045892)
- AHRR: involved in, ISS
- SKIL: involved in, ISS

negative regulation of ERK1 and ERK2 cascade (biological process, GO:0070373)
- FLCN: involved in, ISS

negative regulation of G1/S transition of mitotic cell cycle (biological process, GO:2000134)
- Q98SP9: involved in, ISS

negative regulation of Rho protein signal transduction (biological process, GO:0035024)
- FLCN: involved in, ISS

negative regulation of TOR signaling (biological process, GO:0032007)
- FLCN: involved in, ISS

negative regulation of activin receptor signaling pathway (biological process, GO:0032926)
- LOC100542772: involved in, ISS

negative regulation of apoptotic process (biological process, GO:0043066)
- GH: involved in, ISS
- LOC100303681: involved in, ISS
- LEP (Leptin): involved in, ISS

negative regulation of appetite (biological process, GO:0032099)
- LEPR: involved in, ISS
- GCG (Glucagon / GIP / secretin / VIP family domain-containing protein): involved in, ISS
- GHRL (Appetite-regulating hormone): involved in, IMP PMID:22912467
- Ob-R: involved in, ISS

Organism: Meleagris gallopavo
